MIRAGE syndrome
Homo sapiens, Orphanet rare diseases and associated genes

A rare genetic disease characterized by pre- and postnatal growth restriction, developmental delay, adrenal hypoplasia, genital abnormalities (such as microphallus, hypospadias, or cryptorchidism), thrombocytopenia and/or anemia, recurrent severe invasive infections, and enteropathy with chronic diarrhea. Myelodysplastic syndrome and dysmorphic features (including downslanting palpebral fissures, low-set and posteriorly rotated ears, anteverted nares, camptodactyly, and arachnodactyly, among others) may also be observed.

Identifier: ORPHA:494433
Parent terms: is a Syndrome with 46,XY difference of sex development; is a Rare miscellaneous disease with inflammatory bowel disease; is a Rare syndromic intellectual disability without multiple congenital anomalies/dysmorphic syndrome; is a Genetic endocrine growth disease; is a Adrenal hypoplasia congenita; is a Adrenogenital syndrome; is a Inherited bone marrow failure disorder with immune defect; is a Rare endocrine growth disease

Associated genes (1):
- SAMD9 (sterile alpha motif domain containing 9): disease-causing germline mutation(s), PMID:27182967
